Organism: Homo sapiens
Source: ChEA3 tissue library, urinary
Content: genes co-expressed with the factor in samples of this tissue

Co-expressed genes (300):
RPS4XP4, RP11-432I13.5, PGF, FGF16, LYVE1, PECAM1, MMP1, PRR29, ANKRD30BP3, EEF1A1P13, APLN, FAM124B, LUZP6, PCDH12, HHEX, FKBP1A, ADGRL4, ROBO4, KDR, MYCT1, RGS4, CYTL1, DIPK2B, GRAP, CDH5,
ECSCR, CEACAM21, TNFRSF10C, MCAM, ANKRD33, ICAM2, GRK5, DYSF, GNG11, CUBNP2, ECE1, ITGA5, ESAM, AFAP1L1, STEAP1B, CALHM4, TNFSF4, BCL6B, MFNG, RP11-318K12.3, AC073621.2, PTX3, RP13-401N8.3, IL6STP1, DRP2,
PEAR1, PLXND1, RP11-432I13.6, CCDC188, RASIP1, PIGY, TNFSF18, RHOJ, CLEC14A, PCDHGA12, HYAL2, SEMA6B, SRPX, VAT1, ENG, FAM43A, CD93, TSPAN11, CD34, RALA, UBTD1, PRSS23, TRIML1, HSPG2, SULF2,
GIMAP1-GIMAP5, PLOD1, CAVIN3, FKBP1AP3, SLC35E4, EIF2B2, EXOC3L1, ACVRL1, PSAT1P3, ESM1, CD99, ATG4A, TP53I11, CSGALNACT1, JAM3, ANKRD1, PREX1, TSPAN18, EDN1, CLEC1A, ADAMTS18, GLCE, SLC29A1, ARHGEF15, PARVB,
SOX7, S1PR1, DNASE1L1, CTD-2571L23.9, TRBJ2-3, ACE, CHST1, MYLK2, TRPV2, IFNA20P, CAPN11, PALM2AKAP2, ANXA2P2, MSN, GNGT2, RPL29P33, CEACAMP3, TRAM2, PTGER4P3, FAM78A, ARRB1, MYO5BP1, PROCR, ADGRF5P2, CDK2AP1,
CNRIP1, ADAM15, CAV1, RP1-199J3.5, SHE, PALD1, SH2D3C, RP11-231C14.8, TRBJ2-2P, PXDN, F2R, CYP2AC1P, SRMP1, ACTR1A, NOG, OR5AK4P, DLL4, RP5-1068H6.1, TIE1, ATP1B3, MSMP, MTX1LP, LTBP2, N4BP3, CDK2AP2P2,
RALB, PKIG, FAM219A, TCF15, EGFL7, MARCHF4, GNAI2, RP11-58H15.3, RP11-497H16.8, GIMAP6, TNFRSF10D, SERPINE1, ANGPT2, AC010525.5, OPN1MW, CETP, PFDN1, CDK17, VAMP5, VASH1, RP11-466G12.2, PPM1F, TMEM200A, F2RL2, ANXA2P3,
ADAMTSL1, APOLD1, TIPE3, CD59, VWFP1, FLI1, HHIP, GKN2, RP11-272P10.3, SH2B3, RP11-98L5.4, CTD-2207O23.12, NMT2, AC016629.7, THSD1, LRRC70, NUAK1, XXBAC-B476C20.10, OR1L8, RP11-632C17__A.1, TMEM235, PDE2A, NRP2, RP4-576H24.4, PSPHP1,
TMEM255B, WBP1LP2, CALHM5, PGAP4, DUSP14, GRAPL, CCN2, NECAP2, ADAM19, NRROS, RP11-578F21.9, TFPI2, HBEGF, SCRN1, NES, GIPC3, VAMP3, SDR42E1P3, CAVIN1, RP11-1K3.1, CLDN5, MAPK3, MAP4K4, OPRL1, CIDEA,
SEC14L1, RP11-669B18.1, ARHGAP31, CDC42EP2, SDR42E1P1, AC004837.3, OR5AO1P, GJA4, AC005838.2, LIMS1, MTATP6P2, ADGRF5, LYL1, RP11-693N9.2, CPPED1, KRTAP4-8, GALNT6, PTP4A2P2, STATH, RGS3, FBXO39, INKA2, ARL2BP, JAK1, AC073325.2,
FGD5, RPL9P7, RP11-298A10.2, PPIAP29, LRRC37A13P, CLIC4, PLPP7, RSU1, ABI3, PRRG1, RFX8, UBE2J1, RCN3, EHD2, RGMB, EPHX4, RAB32, AC255361.1, RP3-334F4.2, CYB5R3, OR6M1, BMP6, CKAP4, C8orf58, CFL2,
ADAMTS7P1, GASK1B, RPS6KA2, PTGER4P2, CASP12, LDHAP1, PCDHGA11, ABC13-48559800H2.1, SUMO2P4, TUBB6, TXNDC5, COL5A3, CTD-2012J19.2, H1-8, PTCRA, DEGS1, TM6SF1, CCNYL1, TMEM109, HPDL, OR7E37P, SWAP70, GALNT8, DKK3, ADAMTS7P3

Transcription factor: SOX30 (SRY-box transcription factor 30)
